Set: snrna transcription from rna polymerase ii promoter
Species: Homo sapiens
Database: Harmonizome dataset GO Biological Process Annotations
Description: The synthesis of small nuclear RNA (snRNA) from a DNA template by RNA Polymerase II (Pol II), originating at a Pol II promoter. (Gene Ontology, GO_0042795)
Link: http://amigo.geneontology.org/amigo/term/GO:0042795
Set type: biological process
Association: gene-biological process associations from curated gene annotations
Measurement: association by literature curation

Genes (7):
- ELL (elongation factor for RNA polymerase II)
- ELL2 (elongation factor for RNA polymerase II 2)
- ELL3 (elongation factor for RNA polymerase II 3)
- ICE1 (interactor of little elongation complex ELL subunit 1)
- ICE2 (interactor of little elongation complex ELL subunit 2)
- SNAPC4 (small nuclear RNA activating complex polypeptide 4)
- ZC3H8 (zinc finger CCCH-type containing 8)
